PMC3233626__F5
Homo sapiens, Harmonizome dataset PFOCR Pathway Figure Associations 2023

NIRF interaction network (Pathway Figure Optical Character Recognition, )

Study: PMC3233626
Link: https://pfocr.wikipathways.org/figures/PMC3233626__F5.html
Set type: pathway

Genes (10):
CDK6, PCNA, TAF1B, ING1, CDK2, CDK1, TBP, HDAC1, CDK4, TAF1
